Organism: Mus musculus
Source: miEAA, GO Annotations indirect mature

microRNAs (24):
- mmu-miR-1195
- mmu-miR-1199-5p
- mmu-miR-136-5p
- mmu-miR-138-5p
- mmu-miR-142a-5p
- mmu-miR-1896
- mmu-miR-204-5p
- mmu-miR-24-3p
- mmu-miR-290a-5p
- mmu-miR-292a-5p
- mmu-miR-298-5p
- mmu-miR-301b-3p
- mmu-miR-3082-5p
- mmu-miR-3089-5p
- mmu-miR-30e-5p
- mmu-miR-3106-5p
- mmu-miR-335-3p
- mmu-miR-363-5p
- mmu-miR-5101
- mmu-miR-5119
- mmu-miR-5135
- mmu-miR-546
- mmu-miR-706
- mmu-miR-709

microRNA set: positive regulation of attachment of mitotic spindle microtubules to kinetochore (GO:1902425)
